Relations of Homo sapiens COLEC12 in MSigDB transcription factor motif sets, through Pathway Commons

COLEC12 has its expression controlled by EGR2; FOXD1; FOXF2; FOXO4; GFI1; NF1; REPIN1; TCF12; TCF3; ZBTB18.